Organism: Homo sapiens
Source: miEAA, miRTarBase mature

microRNAs (15):
hsa-miR-1306-5p, hsa-miR-223-5p, hsa-miR-297, hsa-miR-324-5p, hsa-miR-376a-2-5p, hsa-miR-383-5p, hsa-miR-3935, hsa-miR-432-3p, hsa-miR-4775, hsa-miR-511-3p, hsa-miR-567, hsa-miR-5694, hsa-miR-574-5p, hsa-miR-590-3p, hsa-miR-6867-5p

microRNA set: PCDH11Y
